Set: GOBP_TRANSCRIPTION_PREINITIATION_COMPLEX_ASSEMBLY
Species: Mus musculus
Database: MSigDB 2026.2.Mm, GO biological process
Description: transcription preinitiation complex assembly
Exact source: GO:0070897

Members (73):
- Med21 (mediator complex subunit 21)
- Gtf2a2 (general transcription factor II A, 2)
- Esr1 (estrogen receptor 1 (alpha))
- Med30 (mediator complex subunit 30)
- Smarca4 (SWI/SNF related, matrix associated, actin dependent regulator of chromatin, subfamily a, member 4)
- Taf13 (TATA-box binding protein associated factor 13)
- Gtf2e2 (general transcription factor II E, polypeptide 2 (beta subunit))
- Med25 (mediator complex subunit 25)
- Med16 (mediator complex subunit 16)
- Dr1 (down-regulator of transcription 1)
- Med23 (mediator complex subunit 23)
- Taf2 (TATA-box binding protein associated factor 2)
- Bdp1 (B double prime 1, subunit of RNA polymerase III transcription initiation factor IIIB)
- Med8 (mediator complex subunit 8)
- Med14 (mediator complex subunit 14)
- Creb1 (cAMP responsive element binding protein 1)
- Ahr (aryl-hydrocarbon receptor)
- Gtf2a1 (general transcription factor II A, 1)
- Ikzf1 (IKAROS family zinc finger 1)
- Trp53 (transformation related protein 53)
- Med31 (mediator complex subunit 31)
- Gtf2b (general transcription factor IIB)
- Med6 (mediator complex subunit 6)
- Taf7 (TATA-box binding protein associated factor 7)
- Med15 (mediator complex subunit 15)
- Med19 (mediator complex subunit 19)
- Taf7l (TATA-box binding protein associated factor 7 like)
- Ubtf (upstream binding transcription factor, RNA polymerase I)
- Taf4 (TATA-box binding protein associated factor 4)
- Taf4b (TATA-box binding protein associated factor 4b)
- Rrn3 (RRN3 RNA polymerase I transcription factor homolog (yeast))
- Med28 (mediator complex subunit 28)
- Brf1 (BRF1, RNA polymerase III transcription initiation factor 90 kDa subunit)
- Tbp (TATA box binding protein)
- Sub1 (SUB1 homolog, transcriptional regulator)
- Med26 (mediator complex subunit 26)
- Taf8 (TATA-box binding protein associated factor 8)
- Cand1 (cullin associated and neddylation disassociated 1)
- Gm20517 (predicted gene 20517)
- Taf6 (TATA-box binding protein associated factor 6)
- Med7 (mediator complex subunit 7)
- Taf10 (TATA-box binding protein associated factor 10)
- Taf1b (TATA-box binding protein associated factor, RNA polymerase I, B)
- Taf12 (TATA-box binding protein associated factor 12)
- Taf9 (TATA-box binding protein associated factor 9)
- Smarcb1 (SWI/SNF related BAF chromatin remodeling complex subunit B1)
- Thra (thyroid hormone receptor alpha)
- Psmc6 (proteasome (prosome, macropain) 26S subunit, ATPase, 6)
- Wnt10b (WNT family member 10B)
- Med9 (mediator complex subunit 9)
- Taf1c (TATA-box binding protein associated factor, RNA polymerase I, C)
- Gtf2e1 (general transcription factor II E, polypeptide 1 (alpha subunit))
- Med4 (mediator complex subunit 4)
- Med18 (mediator complex subunit 18)
- Nfkbiz (nuclear factor of kappa light polypeptide gene enhancer in B cells inhibitor, zeta)
- Med22 (mediator complex subunit 22)
- Med17 (mediator complex subunit 17)
- Gtf2f2 (general transcription factor IIF, polypeptide 2)
- Taf6l (TATA-box binding protein associated factor 6 like)
- Hmgb1 (high mobility group box 1)
- Med11 (mediator complex subunit 11)
- Med29 (mediator complex subunit 29)
- Med1 (mediator complex subunit 1)
- Med27 (mediator complex subunit 27)
- Med24 (mediator complex subunit 24)
- Brf2 (BRF2, RNA polymerase III transcription initiation factor 50kDa subunit)
- Taf11 (TATA-box binding protein associated factor 11)
- Taf3 (TATA-box binding protein associated factor 3)
- Ubtfl1 (upstream binding transcription factor, RNA polymerase I-like 1)
- Polr1e (polymerase (RNA) I polypeptide E)
- Taf1 (TATA-box binding protein associated factor 1)
- Med10 (mediator complex subunit 10)
- Taf5 (TATA-box binding protein associated factor 5)
